GO term: A2-type glycerophospholipase activity
Species: Sus scrofa
Database: Gene Ontology annotations
Description: A glycerophospholipase activity that cleaves the fatty acid attached to the sn-2 position of the glycerol group of a glycerophospholipid. Substrates include phosphatidylcholine, phosphatidylethanolamine, choline plasmalogen and phosphatides.
Identifier: GO:0004623
Synonyms: phospholipase A2 activity
Parent terms: is a glycerophospholipase activity; is a carboxylic ester hydrolase activity
Aspect: molecular function
Evidence codes: IBA biological aspect of ancestor; IDA direct assay; IEA electronic annotation; ISS sequence or structural similarity

Genes annotated directly (6):
- PLA2G1B (phospholipase A2 group IB): enables, IDA PMID:15528384; IDA PMID:17603006; IDA PMID:1918029; IEA; 2 more
- PLAAT1 (phospholipase A and acyltransferase 1): enables, IBA; IEA
- PLAAT3 (phospholipase A and acyltransferase 3): enables, IBA
- PLAAT5 (phospholipase A and acyltransferase 5): enables, IBA; IEA
- PNPLA8 (patatin like phospholipase domain containing 8): enables, IBA; IEA
- PRDX6 (peroxiredoxin 6): enables, IEA; ISS

Genes annotated directly: enables, IEA; IBA (19):
PLA2G4F, PLB1, PLA2G4D, A0A5G2R3N8, PLA2G12A, PLA2G5, PLA2G10, PLA2G2A, OC90, PLA2G2F, P04416, PLA2G2D, PLA2G4B, PLA2G2E, PLA2G6, PLA2G2C, PLA2G4E, ABHD3, PLA2G15

Genes annotated directly: enables, IEA (7):
- LCAT (lecithin-cholesterol acyltransferase)
- PLA2G12B (phospholipase A2 group XIIB)
- PLA2G3 (phospholipase A2 group III)
- PLA2G4A (phospholipase A2 group IVA)
- PNPLA2 (patatin like phospholipase domain containing 2)
- PNPLA3 (patatin like phospholipase domain containing 3)
- PROCA1 (protein interacting with cyclin A1)
